Organism: Schizosaccharomyces pombe
Source: PomBase single-locus phenotype annotations

Genes whose perturbation gives this phenotype (5):
- hmg1 (3-hydroxy-3-methylglutaryl-CoA reductase Hmg1): hmg1+ (wild_type, Overexpression, microscopy) PMID:8896278
- pmm1 (phosphomannomutase Pmm1): pmm1-1 (unknown, Not assayed or wild type, microscopy) PMID:11839792
- sar1 (Arf family GTPase SAR1): sar1-1 (amino_acid_mutation, Not assayed or wild type, microscopy) PMID:11839792
- sec31 (COPII-coated vesicle-associated protein Sec31): sec31-1 (amino_acid_mutation, Not assayed or wild type, microscopy) PMID:11839792
- spo14 (GDP/GTP exchange factor Spo14): spo14-7 (amino_acid_mutation, Not assayed or wild type, microscopy) PMID:12631727

Further genes annotated to more specific terms (1):
vps4

Phenotype: excess endoplasmic reticulum membrane present
A physical cellular phenotype observed in the vegetative growth phase of the life cycle in which cells contain more endoplasmic reticulum (ER) membrane than normal. Excess ER membranes may form abnormal structures.
Identifier: FYPO:0001784
Synonyms: accumulated endoplasmic reticulum membrane; accumulated ER membrane; endoplasmic reticulum membrane present in greater amount; excess endoplasmic reticulum membrane present during vegetative growth; excess ER membrane present; overdeveloped ER membrane
Parent terms: is a abnormal endoplasmic reticulum morphology; is a excess intracellular endomembrane system present
Child terms with annotated genes: karmellae present (1)
